Organism: Caenorhabditis elegans
Source: Alliance of Genome Resources disease annotations
Evidence codes: IEA electronic annotation

Associated genes (1):
- dnj-18 (J domain-containing protein): implicated via orthology, IEA based on CG11035 (Dme)

Further genes annotated to more specific terms (133):
- gtl-2 (LSDAT_euk domain-containing protein)
- F37A8.5 (Protein yippee-like F37A8.5)
- hira-1 (Protein HIRA;Protein HIRA-like C-terminal domain-containing protein)
- hst-1 (Heparan sulfate N-sulfotransferase 1)
- met-1 (Histone-lysine N-methyltransferase)
- cor-1 (Coronin-like protein cor-1)
- drr-2 (RRM domain-containing protein)
- atx-2 (Ataxin-2 homolog;Sm domain-containing protein)
- K02F6.8 (BTB domain-containing protein)
- F53F1.3 (NADP-dependent oxidoreductase domain-containing protein)
- igcm-4 (receptor protein-tyrosine kinase)
- rbf-1 (Rabphilin-1)
- dhs-2 (17-beta-hydroxysteroid dehydrogenase type 6)
- ufd-1 (Ubiquitin fusion degradation protein 1 homolog)
- pifk-1A (1-phosphatidylinositol 4-kinase;PhosphoInositide Four Kinase (PI-4 Kinase))
- aatf-1 (Protein BFR2)
- prdh-1 (Proline dehydrogenase 1, mitochondrial)
- nfi-1 (Nuclear factor I family protein)
- C40A11.6 (BTB domain-containing protein)
- ZC239.14 (BTB domain-containing protein)
- ZC239.17 (Potassium channel tetramerization-type BTB domain-containing protein)
- zig-2 (Zwei Ig domain protein zig-2)
- dsh-1 (DiSHevelled related)
- letm-1 (Mitochondrial proton/calcium exchanger protein)
- dcr-1 (Death-promoting deoxyribonuclease)
- evl-18 (Cell division control protein 45 homolog)
- B0281.6 (BTB domain-containing protein)
- otub-2 (ubiquitinyl hydrolase 1)
- ZC239.16 (BTB domain-containing protein)
- mrpl-40 (Large ribosomal subunit protein mL40)
- set-11 (SET domain-containing protein)
- C40A11.3 (BTB domain-containing protein)
- nsun-5 (26S rRNA (cytosine-C(5))-methyltransferase nsun-5)
- F22E5.8 (BTB domain-containing protein)
- drd-5 (dietary restriction down regulated)
- trm-2A (RRM domain-containing protein;tRNA (uracil(54)-C(5))-methyltransferase)
- pod-2 (acetyl-CoA carboxylase;biotin carboxylase)
- ess-2 (Splicing factor ESS-2)
- C04F12.8 (Protein-tyrosine-phosphatase)
- egl-17 (uncharacterized protein)
- C46H11.2 (Flavin-containing monooxygenase)
- T08G3.13 (BTB domain-containing protein)
- dlg-1 (Disks large homolog 1)
- dhs-20 (Retinol dehydrogenase 7)
- tufm-1 (Elongation factor Tu, mitochondrial)
- osta-1 (Organic solute transporter alpha-like protein 1)
- C40A11.2 (BTB domain-containing protein)
- dve-1 (Homeobox protein dve-1)
- F44B9.8 (putative replication factor C subunit 5)
- ZC239.5 (BTB domain-containing protein)
- elt-1 (GATA-type domain-containing protein;Transcription factor elt-1)
- osta-3 (Organic solute transporter alpha-like protein 3)
- sin-3 (Paired amphipathic helix protein sin-3)
- W06E11.1 (RNB domain-containing protein)
- pash-1 (DRBM domain-containing protein)
- plx-1 (Sema domain-containing protein)
- lis-1 (Lissencephaly-1 homolog)
- hrg-9 (Transport and Golgi organization protein 2 homolog)
- zig-4 (Zwei Ig domain protein zig-4)
- dph-1 (2-(3-amino-3-carboxypropyl)histidine synthase subunit 1)
- nud-2 (Protein nud-2)
- ZC239.15 (BTB domain-containing protein)
- zig-3 (Zwei Ig domain protein zig-3)
- daf-4 (Cell surface receptor daf-4;Serine/threonine-protein kinase receptor;receptor protein serine/threonine kinase)
- sdz-35 (BTB domain-containing protein)
- T05E12.3 (BTB domain-containing protein)
- kin-18 (Serine/threonine-protein kinase SULU)
- zig-10 (Ig-like domain-containing protein)
- mls-1 (T-box transcription factor mls-1)
- gtl-1 (TRPM SLOG domain-containing protein)
- ncbp-2 (Nuclear cap-binding protein subunit 2)
- trxr-2 (putative glutathione reductase 2)
- pph-4.1 (Serine/threonine-protein phosphatase 4 catalytic subunit 1)
- snap-29 (Soluble NSF attachment protein 29)
- T15B7.1 (Fibrinogen C-terminal domain-containing protein)
- mdt-15 (Mediator of RNA polymerase II transcription subunit 15)
- rps-14 (Small ribosomal subunit protein uS11)
- ucr-2.1 (Peptidase_M16 domain-containing protein)
- ZC239.3 (BTB domain-containing protein)
- ced-2 (Cell death abnormality protein 2;SH3 domain-containing protein)
- mig-5 (Segment polarity protein dishevelled homolog mig-5)
- shn-1 (Protein shank)
- mom-5 (Protein mom-5)
- unc-76 (MitMem_reg domain-containing protein;UNC-76)
- rnp-4 (RNA-binding protein rnp-4)
- mys-4 (Histone acetyltransferase)
- ucr-2.3 (Peptidase M16 N-terminal domain-containing protein)
- pisy-1 (CDP-diacylglycerol--inositol 3-phosphatidyltransferase)
- T28F3.5 (acetyl-CoA carboxylase)
- C27F2.4 (Methyltransferase BUD23)
- F22E5.12 (BTB domain-containing protein)
- dhs-16 (3beta-hydroxysteroid dehydrogenase dhs-16)
- klp-11 (Kinesin-like protein)
- gon-2 (LSDAT_euk domain-containing protein;Transient receptor potential channel)
- src-1 (Tyrosine protein-kinase src-1)
- rfc-2 (Replication factor C subunit 2)
- K11H3.3 (Putative tricarboxylate transport protein, mitochondrial)
- msh-2 (DNA mismatch repair proteins mutS family domain-containing protein)
- ced-5 (Dedicator of cytokinesis protein 1)
- alh-1 (Aldehyde dehydrogenase domain-containing protein;aldehyde dehydrogenase (NAD(+)))
- nsun-1 (26S rRNA (cytosine-C(5))-methyltransferase nsun-1)
- sma-6 (Serine/threonine-protein kinase receptor sma-6)
- dsh-2 (DiSHevelled related)
- mpk-1 (Mitogen-activated protein kinase mpk-1)
- cfz-2 (Frizzled-2)
- cbp-1 (Protein cbp-1)
- F22E5.6 (BTB domain-containing protein)
- B0281.5 (BTB domain-containing protein)
- W09G3.7
- agns-1 (BTB domain-containing protein)
- gex-2 (Cytoplasmic FMR1-interacting protein homolog)
- vab-3 (Paired box protein 6 homolog)
- mrpl-15 (Large ribosomal subunit protein uL15m)
- pph-4.2 (Serine/threonine-protein phosphatase 4 catalytic subunit 2)
- ucr-2.2 (Peptidase M16 N-terminal domain-containing protein)
- jac-1 (Fibronectin type-III domain-containing protein;Juxtamembrane domain-associated catenin)
- fsn-1 (F-box/SPRY domain-containing protein 1)
- ape-1 (Apoptotic enhancer 1 protein)
- src-2 (Tyrosine protein-kinase src-2)
- aldo-2 (Fructose-bisphosphate aldolase 2)
- K09A9.6 (Aspartyl/asparaginy/proline hydroxylase domain-containing protein)
- C01H6.4 (Flavin-containing monooxygenase)
- K02F6.5 (BTB domain-containing protein)
- tbx-9 (T-box transcription factor tbx-9)
- osta-2 (Organic solute transporter alpha-like protein 2)
- aldo-1 (Fructose-bisphosphate aldolase 1)
- Y37B11A.3 (Citrate transport protein)
- C40A11.7 (BTB domain-containing protein)
- trpp-10 (Trafficking protein particle complex subunit 10;Trafficking protein particle complex subunit TRAPPC10/Trs130 N-terminal domain-containing protein)
- alh-2 (Aldehyde dehydrogenase domain-containing protein)
- prkl-1 (LIM zinc-binding domain-containing protein)
- C40A11.4 (BTB domain-containing protein)
- ZC239.4 (BTB domain-containing protein)

Disease: chromosomal deletion syndrome
A chromosomal disease that has material basis in partial deletion of chromosomes.
Identifier: DOID:0060388
Synonyms: chromosome deletion syndrome
Parent terms: is a syndrome; is a Chromosome Deletion
Child terms with annotated genes: Wolf-Hirschhorn syndrome (3); Kleefstra syndrome 1 (1); chromosome 10q23 deletion syndrome (1); chromosome 15q11.2 deletion syndrome (1); chromosome 15q13.3 microdeletion syndrome (4); chromosome 15q24 deletion syndrome (1); chromosome 16p12.1 deletion syndrome (4); chromosome 17q12 deletion syndrome (4); NFIA-related disorder (1); chromosome 1p36 deletion syndrome (1); chromosome 1q21.1 deletion syndrome (2); chromosome 1q41-q42 deletion syndrome (1); chromosome 3q29 microdeletion syndrome (10); SATB2-associated syndrome (1); Miller-Dieker lissencephaly syndrome (2); Smith-Magenis syndrome (1); hypoparathyroidism-deafness-renal disease syndrome (1); hereditary nonpolyposis colorectal cancer type 8 (1); chromosome 16p11.2 deletion syndrome, 593-kb (37); Phelan-McDermid syndrome (1); chromosome 5q deletion syndrome (1); Jacobsen Syndrome (5); thrombocytopenia-absent radius syndrome (1); Williams-Beuren syndrome (13); Rubinstein-Taybi syndrome (2); 22q11 Deletion Syndrome (35); Chromosome 11p Deletion Syndrome (1)
